# Mycoplasmal pneumonia

Organism: Homo sapiens
Source: Enrichr library Rare Diseases AutoRIF Gene Lists
Set type: genes associated with a disease
Resource: https://amp.pharm.mssm.edu/geneshot/

Genes (153):
ACE, ADA, ADAMTS13, ADK, ADM, AFP, AHR, AIP, APC, APOE, APP, ATM, BAD, BAX, BCR, BID, BOLL, BPIFA1, C2, C3, C5, CA2, CAD, CALCA, CAPS,
CASP1, CASP3, CASP8, CAST, CCL2, CCL5, CCR5, CD14, CD19, CD276, CD4, CD40, CD68, CD79A, CFP, CHAD, CHIA, CIC, CNP, COIL, CR1, CRP, CSK, CTSL, CXCL10,
CYP1A1, CYP3A4, CYP3A5, EGFR, EPCAM, F10, F2, F3, F7, FAS, FEV, FH, FRY, GAL, GALC, GAN, GPT, GZMB, HAL, HAVCR2, HLA-B, HP, HPR, HRC, ICAM1,
IFNG, IL10, IL13, IL17C, IL18, IL1B, IL2, IL4, IL6, IL9, INHA, IRF3, KIT, KL, KY, LAT, LTB, MAG, MAK, MAL, MARCO, MARS1, MBL2, MCC, MIF,
MIP, MOK, MPL, MPO, MSC, MSMP, MSN, MUC1, MUC5AC, MYC, MYD88, NLRP3, NMS, NOS2, NPS, OTC, PAM, PDGFB, PI3, PIP, POLE, POMC, PRKN, PTGS2, PTMS,
PTS, RAN, REN, RHO, RIOX2, RP1, SACS, SARS1, SCAP, SCD, SDC1, SLA, SP4, SRI, STAT3, STAT6, STS, TANK, TAT, TG, TGFB1, TLR1, TLR2, TLR4, TLR6,
TNF, TTPA, VIP
